hypomyelinating leukodystrophy 3
Xenopus laevis, Alliance of Genome Resources disease annotations

A hypomyelinating leukodystrophy characterized by autosomal recessive inheritance of early infantile onset of global developmental delay, lack of development, lack of speech acquisition, and peripheral spasticity associated with decreased myelination in the central nervous system that has material basis in homozygous mutation in the AIMP1 gene on chromosome 4q24.

Identifier: DOID:0060790
Synonyms: HLD3; leukodystrophy, hypomyelinating, 3; Pelizaeus-Merzbacher-like disease, autosomal recessive, 2; Pelizaeus-Merzbacher-like disease due to AIMP1 mutation; perinatal sudanophilic leukodystrophy
Parent terms: is a autosomal recessive disease; is a hypomyelinating leukodystrophy
Evidence codes: IEA electronic annotation

Associated genes (2):
- aimp1.L (aminoacyl tRNA synthetase complex-interacting multifunctional protein 1 L homeolog): implicated via orthology, IEA based on AIMP1 (Hsa)
- aimp1.S (aminoacyl tRNA synthetase complex-interacting multifunctional protein 1 S homeolog): implicated via orthology, IEA based on AIMP1 (Hsa)
